Gene list: glycerol channel activity
Species: Homo sapiens
Database: Harmonizome dataset GO Molecular Function Annotations 2023
Description: Catalysis of facilitated diffusion of glycerol (by an energy-independent process) involving passage through a transmembrane aqueous pore or channel without evidence for a carrier-mediated mechanism. (Gene Ontology, GO_0015254)
Link: http://amigo.geneontology.org/amigo/term/GO:0015254
Set type: molecular function
Association: gene-molecular function associations from curated gene annotations
Measurement: association by literature curation

Genes (7):
- AQP10 (aquaporin 10)
- AQP11 (aquaporin 11)
- AQP3 (aquaporin 3 (Gill blood group))
- AQP7 (aquaporin 7)
- AQP7P3 (aquaporin 7 pseudogene 3)
- AQP9 (aquaporin 9)
- LOC100509620
